Compounds and their targets, Probes & Drugs
Organism: Homo sapiens
Each line gives the genes, then the name.

EZH2 (inhibitor; biochemical pActivity 7.96; cellular pActivity 7.1) -> JQEZ5
EZH2 (inhibitor; biochemical pActivity 8.03; cellular pActivity 7.86); EZH1 (biochemical pActivity 7.89) -> EI1
EZH2 (inhibitor; biochemical pActivity 8.29); EZH1 (inhibitor; biochemical pActivity 7.8) -> DS-3201b
EZH2 (inhibitor; biochemical pActivity 8.4); EZH1 (inhibitor; biochemical pActivity 7.72) -> zeprumetostat
EZH2 (inhibitor; biochemical pActivity 8.44); EZH1 (inhibitor; biochemical pActivity 7.86) -> Valemetostat
EZH2 (inhibitor; biochemical pActivity 8.52); H3C1 (biochemical pActivity 7.39) -> EPZ011989
EZH2 (inhibitor; biochemical pActivity 8.76; cellular pActivity 5.9) -> SKLB03220
EZH2 (inhibitor; biochemical pActivity 9.38; cellular pActivity 7.18) -> CPI-360
F (biochemical pActivity 9.8) -> JNJ 2408068
F (cellular pActivity 5.68) -> Ziresovir
F (inhibitor; cellular pActivity 5.92; drug target) -> PRESATOVIR
F (inhibitor; cellular pActivity 9.05) -> Sisunatovir
F (inhibitor; cellular pActivity 9.3; drug target) -> Rilematovir
F10 (biochemical pActivity 11.15); KLKB1 (biochemical pActivity 7.43); F2 (biochemical pActivity 7.05) -> ZK-810388
F10 (biochemical pActivity 4.15); F2 (biochemical pActivity 6.68) -> PD040192
F10 (biochemical pActivity 4.37); PRSS1 (biochemical pActivity 7.44); F2 (biochemical pActivity 7.77) -> PD008453
F10 (biochemical pActivity 4.42); PRSS1 (biochemical pActivity 6.2); F2 (biochemical pActivity 6.58) -> PD059431
F10 (biochemical pActivity 4.94) -> DARUTIGENOL
F10 (biochemical pActivity 5.46); F7 (biochemical pActivity 6.52); F2 (biochemical pActivity 4.36) -> PD004621
F10 (biochemical pActivity 5.6) -> KIRENOL
F10 (biochemical pActivity 5.89); F2 (biochemical pActivity 5.75); F7 (biochemical pActivity 8.72) -> BMS-593214
F10 (biochemical pActivity 6.12); F2 (biochemical pActivity 6.82); SQLE (biochemical pActivity 5.7) -> PEDUNCULAGIN
F10 (biochemical pActivity 6.24); F2 (biochemical pActivity 6.55) -> CASUARIIN
F10 (biochemical pActivity 6.27) -> PD005018
F10 (biochemical pActivity 6.96); F2 (biochemical pActivity 6.0) -> CRA_23653
F10 (biochemical pActivity 7.05) -> PD004839
F10 (biochemical pActivity 7.05) -> PD004955
F10 (biochemical pActivity 7.09) -> PD008088
F10 (biochemical pActivity 7.33) -> PD004960
F10 (biochemical pActivity 7.46; cellular pActivity 6.97) -> PD005407
F10 (biochemical pActivity 7.48) -> PD008738
F10 (biochemical pActivity 7.48) -> BAY 59-7939
F10 (biochemical pActivity 7.5) -> BAY 59-7939
F10 (biochemical pActivity 7.65; cellular pActivity 7.08) -> RPR 208707
F10 (biochemical pActivity 7.68; cellular pActivity 7.57) -> AVE-3247
F10 (biochemical pActivity 7.8); F2 (biochemical pActivity 5.46) -> PD005609
F10 (biochemical pActivity 7.82) -> PD004959
F10 (biochemical pActivity 7.89); F2 (biochemical pActivity 4.54) -> PD005608
F10 (biochemical pActivity 7.89); F2 (biochemical pActivity 4.66); PRSS1 (biochemical pActivity 6.06) -> ZK-805623
F10 (biochemical pActivity 7.96) -> PD129705
